# FOS (Fos proto-oncogene, AP-1 transcription factor subunit)

Organism: Homo sapiens
Source: ChEA3, ARCHS4 co-expression library
Content: the 300 genes whose expression follows the factor's most closely across public RNA-seq samples

Co-expressed genes (300):
DUSP1 ZFP36 IER2 KLF6 FOSB JUNB PPP1R15A JUN NFKBIA TSC22D3 AMFR OLIG1 BCAN CSRNP1 TNR MEGF11 GPR37L1 EGR1 ACTBP6 SCD5 CST3 APOD ARC KLRB1 HTRA1
TNFAIP3 RAMP1 EIF1 IGHD1-1 IGHD1-14 IGHD1-20 IGHD1-26 IGHD1-7 IGHD1OR15-1A IGHD1OR15-1B IGHD2-21 IGHD4-11 IGHD4-17 IGHD4-23 IGHD4-4 IGHD4OR15-4A IGHD4OR15-4B IGHD5-12 IGHD5-18 IGHD5-24 IGHD5-5 IGHD5OR15-5A IGHD5OR15-5B IGHD6-13 IGHD6-19
IGHD6-25 IGHD6-6 IGHD7-27 IGHVIII-22-2 TRBD1 TRDD1 TRDD2 TRDD3 NMTRS-TGA3-1 TRIM60P10Y ELOCP4 PDZD2 IGHD3OR15-3A IGHD3OR15-3B KRTAP5-14P TSPY21P ELOCP13 DNAJB1 YWHAEP2 ATF3 TSPY16P MTND3P3 IGHD2OR15-2A IGHD2OR15-2B NLGN3
BCL6 NEU4 RGS1 ELOCP9 CDY8P CACNG5 CXCR4 EPN2 MTND3P20 NIM1K PER1 MT3 UBC CATIP C1QL2 SCRG1 CEBPD SNX22 IGKV2D-36 RAD23B KCNIP1 LHFPL3 KPNB1 USP9YP24 IPO7
ELOCP10 ELOCP34 HDGF RNF168 NR4A1 RPS14P8 CRIPTOP1 AMD1P4 BTG2 BRK1P2 ZFP36L1 IGHVII-67-1 S100B ID2 JUND NR4A2 SPDYE21 GSTM2 TSPYL4 CD69 GPR17 NFKBIZ KLF4 SLC22A17 PCDHGC3
UBE2V1P7 YBX1 LARP1 IZUMO2 VCAN SSRP1 ELOCP17 SOX8 NACC1 JPT2 BAALC RBMY2UP YWHAG YWHAE SLC25A45 IL17RB SERBP1 IGSF21 LRRC59 RGCC PRPF19 LRRTM2 MOGAT3 SRSF5 DNER
GADD45B GTF2IRD2 AHCY NFE2L1 U2AF2 RPL7A PLPPR1 TPST1 RPL39P5 ZNF665 ZNF713 RPSA IRF9 H3-3B IPO5 CLTC LRRC36 SLC30A2 ZFP36L2 ADGRD2 TMEM105 CLU CKAP5 TCF23 TOMM20
SLC24A4 OR7D2 TMEM266 OMG HDLBP RPS17 ANKRD54 PKM TUBB RHBG PHYHD1 DDX5 GTF2IRD2B HAP1 EIF4G1 LMNB2 KLF10 RGPD5 INCENP HSPA1A UBE2E1 ABHD17AP7 PDE4B FAM168B MORN3
SIRT2 PNRC1 GALNT13 HCAR1 RPL4 FAM221A NKAIN4 ATXN7L3 GPRC5B GATM LRPPRC RCC2 LINC00674 CA10 EIF3A UBE2Z CCT5 PAICS DUSP10 BLTP2 NCAPD2 HNRNPAB ERH RPL27 TPGS1
TXK GRAMD2B BAG6 U2AF1L4 ELOCP11 ELOCP16 PA2G4 PTGES3L PRR19 ZNF664 SLC1A3 PKD1L2 RAN LBHD1 IQCN ERN1 SNTG1 BEST1 LSM14B ACTG1P9 CBX3 RPL12 SNX12 ATP1A4 UBQLN4
ZNF716 TRIM73 OTUD6A SMARCC1 MFN2 P2RX7 DAZAP1 CABP4 CYP4F24P NOP9 GCN1 FAM120B GSDMA CCT4 IL23R ZDHHC5 CDC42BPB APOOL SBDSP1 TRDC GNB1 RPS10 PPP1R8 NPFFR1 WFDC1
TSC22D1 CARM1 SYNCRIP YPEL5 SGK1 TSPAN7 LMNB1 UBE2K SPDYE16 GPR183 CHD4 MTND5P10 RHBDD2 KIFC1 RPL26 SENP3-EIF4A1 PLPP4 TRIM28 TNPO1 TSPAN3 XRCC5 XPO1 SBDS TMEM52B BBS2
